# Skeletal muscle - Plasma cells (cell type enriched in tissue)

Organism: Homo sapiens
Source: Human Protein Atlas

Genes (35):
- IGHA1 (immunoglobulin heavy constant alpha 1)
- IGHA2 (immunoglobulin heavy constant alpha 2 (A2m marker))
- IGHG1 (immunoglobulin heavy constant gamma 1 (G1m marker))
- IGHG2 (immunoglobulin heavy constant gamma 2 (G2m marker))
- IGHG3 (immunoglobulin heavy constant gamma 3 (G3m marker))
- IGHG4 (immunoglobulin heavy constant gamma 4 (G4m marker))
- IGHJ4 (immunoglobulin heavy joining 4)
- IGHM (immunoglobulin heavy constant mu)
- IGHV1-2 (immunoglobulin heavy variable 1-2)
- IGHV3-21 (immunoglobulin heavy variable 3-21)
- IGHV3-23 (immunoglobulin heavy variable 3-23)
- IGHV3-30 (immunoglobulin heavy variable 3-30)
- IGHV3-7 (immunoglobulin heavy variable 3-7)
- IGHV4-39 (immunoglobulin heavy variable 4-39)
- IGHV4-59 (immunoglobulin heavy variable 4-59)
- IGHV5-51 (immunoglobulin heavy variable 5-51)
- IGKC (immunoglobulin kappa constant)
- IGKV1-39 (immunoglobulin kappa variable 1-39)
- IGKV1-5 (immunoglobulin kappa variable 1-5)
- IGKV2-28 (immunoglobulin kappa variable 2-28)
- IGKV3-11 (immunoglobulin kappa variable 3-11)
- IGKV3-15 (immunoglobulin kappa variable 3-15)
- IGKV3-20 (immunoglobulin kappa variable 3-20)
- IGKV4-1 (immunoglobulin kappa variable 4-1)
- IGLC1 (immunoglobulin lambda constant 1)
- IGLC2 (immunoglobulin lambda constant 2)
- IGLC3 (immunoglobulin lambda constant 3 (Kern-Oz+ marker))
- IGLV1-40 (immunoglobulin lambda variable 1-40)
- IGLV1-44 (immunoglobulin lambda variable 1-44)
- IGLV2-11 (immunoglobulin lambda variable 2-11)
- IGLV2-14 (immunoglobulin lambda variable 2-14)
- IGLV2-23 (immunoglobulin lambda variable 2-23)
- IGLV3-1 (immunoglobulin lambda variable 3-1)
- IGLV3-21 (immunoglobulin lambda variable 3-21)
- JCHAIN (joining chain of multimeric IgA and IgM)
